Organism: Homo sapiens
Source: Enrichr library DepMap WG CRISPR Screens Sanger CellLines 2019
Set type: genes whose CRISPR knockout reduces the fitness of a cancer cell line
Resource: https://depmap.org/

Genes (584):
ZNF730 POT1 STAG2 UQCRC2 C19orf53 SPANXA2 KRTAP4-7 CROCC NDUFA11 RPS19BP1 GTF3C4 CCNC SSX5 TIMMDC1 ATP5PD NUP35 RPIA ATP5PO NUMA1 NSMCE2 TOE1 LAGE3 MRPS7 HSBP1 CTU1
COXFA4 NDUFAF2 MRPL28 EIF3L SLC25A38 KRTAP12-4 TIMM29 UTP23 RPN1 PRP4K RWDD4 MRPL4 ATP5F1C DHPS EEF1G SDHB RBM18 TMEM230 WDR55 TELO2 POLR2M COX15 COX4I1 SHQ1 PPP6R3
YARS2 MPI HSCB DPCD H2AZ1 PPAN-P2RY11 ARHGEF7 MRPL41 BRAT1 GIGYF2 BRD7 PTCD3 TPI1 RBM28 ORC5 CMC1 SETD2 IFNA21 NMT1 PAF1 DNAJA1 XAGE3 CWC25 CHMP5 G6PD
RRAGC DPAGT1 SNAP23 DSTN INTS10 FDPS PPIP5K2 UBA3 UQCRB DIS3 ZNF91 MPHOSPH6 MRPS6 COASY ARL8B OIP5 AIRIM MED29 MRPL51 LAMTOR4 HUS1 MRPL58 BUD13 AKTIP ING3
LMNB1 NDUFA9 RCC1L HYOU1 MSTO1 SMS TMSB15A ACTR8 MRPS23 ATL2 HUWE1 SCGB1C1 ZNF486 PIK3C3 PAXBP1 CDCA5 KRT81 IPPK DNMT1 LGSN TPRKB HCCS BOLA3 SPIC UQCRC1
RRP36 DPY30 NDUFV1 TMEM50B NDUFA6 COQ4 MRPL22 FKBPL NDUFB2 NDUFAF7 AARS2 CAND1 VPS13D RPL10 PIK3R4 FPGS ATP6V0E1 KRTAP5-7 MRPS22 NDUFS8 CCDC12 MAP1LC3B CNOT1 MRPL10 VPS16
MRPL16 KYNU MRPL39 PRB1 PTP4A1 MTIF2 GOLGA6B RTCB PTDSS1 CYCS KCTD10 LRRC39 HSD17B10 HMGB1 METAP1 IMMT SSBP3 NDUFB8 BRI3 SOD2 HIGD2A VPS45 ACAP2 MNAT1 NME1-NME2
TRIP13 MRPS5 UQCRQ ZNF574 STAMBP SEC63 MRPL49 PFDN1 MRE11 EIF3K NXT1 FOXK1 MIS18BP1 TIMM50 NDC1 PFAS BCS1L LLPH ZNHIT3 STEEP1 HNRNPF SPRR2G BAK1 SNRPC ARHGAP11A
MTPAP WNK1 PPIE HGS GFM1 MED16 NOP9 GATB UBE2H PDCL2 ARFRP1 DLST NSMCE3 AMD1 ALG6 TEN1 NDUFB4 ZCRB1 SLC3A2 MTHFD1 POLR1G ZRSR2 ZNF273 SPMIP10 MTFMT
MRPL21 MED1 CWF19L2 PPP4R2 STX4 H3C15 CTC1 PSMG2 UBA5 VMA12 ESCO2 LRPPRC DNAJC11 TRPM7 NOC3L SLIRP MRPS28 MRPL18 NDOR1 MED23 TNPO1 UBA6 POLR1E ZBTB41 RNF4
UROD MRPL45 DCLRE1B NDUFA8 CNOT9 KLF16 CNEP1R1 FOXM1 TCEAL7 RAD9A MPHOSPH8 NIPBL NDUFA1 TBL1XR1 PELO MRPL9 PLA2G12A CUL1 CLASRP REV3L HSP90AB1 NFU1 NSMCE4A NDUFS2 NASP
APIP LMNA COQ7 GPATCH1 CENPO XRN1 EAF1 HSF1 KAT5 NDUFC2 C1orf52 COA5 GTF2H3 MMS19 CENPQ SFSWAP TKT SRSF6 ORC3 TFB1M PPP2R3C SRP14 HNRNPM TOMM20 C12orf75
PGK1 RMND1 POLR1D FAR2 BNIP3 MCTS1 TRMT11 PSMG1 MTRF1L ALG13 ATP5ME UAP1 WDR46 MRPS25 URM1 ELP2 EXOC2 MRPL55 CEP192 MVD MBTPS1 CD3D VPS37A VPS41 GEMIN2
BTF3 DEFB115 DNAAF10 MRPL47 CCDC90B EIF4G1 ENO1 PAK2 PMVK NDUFB5 CAD ATAD1 ITPK1 SLC25A5 COIL WDR73 MOCS3 HSPD1 KIF2A TARS2 NAMPT DNAJC9 TAMM41 STN1 RGS13
SLC4A7 TFAM COX6B1 MRPL12 CEP85 UGP2 ANKRD49 ISY1-RAB43 CEP97 SPRR1B C9orf78 ACTR1A COX7C IGLON5 CCNYL1 TFB2M CIAO2A RNF103-CHMP3 ZNF85 ADAM10 NDUFA5 DOHH MOB4 DDX11 PPIL1
BTAF1 FOSL1 NFYB MRPS18A USP1 MRPL19 SUCLA2 NOP53 PPA2 MRPL44 ZNF511 PTMS NOMO1 NDUFA10 WDR24 LCE2B SHLD2 MRPL11 PYURF CDIPT NDUFS1 SLC31A1 PKN2 IQCB1 ACIN1
WDR7 COX10 MRPL20 NAA25 BPTF ARID2 TSEN54 FCHO2 MYBL2 GLMN PIGY NFE2L2 CIRSR XPO5 MRPL57 VBP1 SARS2 RBM12B GPHRA EMC7 ECSIT NDUFA3 UGT1A7 IST1 H4C2
GAPDH ADAT2 ZNF705G PGM3 GABPB1 SART1 RPN2 MAGEA2 ALG5 VPS35 MARS2 MRPL35 GOLGA8M PFDN5 ALG10B XRCC2 GFER TMX2 ADAR MRPL38 ZNF431 LAMTOR2 RAB6A BORA CDAN1
ARID4A VMA21 TXNRD1 MED26 TEFM GTF2H2 SASS6 LGALS9C MRPL17 ZNF705D DHX35 GTF3C5 GMNN NDUFS5 FDXR WAC GCSH KDM2A CUL2 PINX1 VNN2 ASCC3 PRDM10 NAE1 PAOX
MRPL27 DOLK DHX33 ACTB GFPT1 LIN7C GET3 IDI1 GNB1L TWF1 YPEL5 SDHD ARID4B ISCA2 NOP2 LIAS ATF4 FNTB NDUFA13 DEFB106B STT3A HBS1L RBBP7 FAM25A MRPS12
ADAT3 COX6C MIX23 THAP12 FECH MRPL24 NKAPD1 FXN FRG2C NDUFAF6 KIAA1143 LUC7L2 TUFM COX11 QRSL1 PDSS1 TRIM37 DICER1 TRMT6 GTF3C3 MRPL50 SHLD1 MRPS33 RNASEK KRTAP5-8
MRPS34 PRAC1 MICB TRMT10C UMPS RFK XRCC3 NSMCE1 RRAGA CCAR1 VMA22 TBCE NDUFS7 ZNF285 MRPL48 ITPA NDUFC1 DROSHA GOLT1B PPP6C RBSN TMEM242 ICE2 IMPDH2 KTI12
LILRA6 RIC1 AMY1B CTPS1 EXOC1 TMEM126B GLRX5 LSM14A MRPS16 IPO7 ZNF143 AIFM1 DNM1L COX8A NDUFB6 EAPP PITRM1 SLC39A10 STXBP3 MRPL37 L3MBTL3 RANBP2 UFC1 KANSL1 DDX3X
ISCA1 UXS1 COX5A LARP7 ARHGAP21 AASDHPPT NDUFB7 SUMO1 COX19

Set: KON
